Organism: Homo sapiens
Source: LncTarD

Negatively regulated targets (1):
- SIX4 (SIX homeobox 4): Esophageal cancer, cell proliferation(-);apoptosis process(+); PMID 33864185

Regulator (lncRNA or gene): ENST00000437781.1
